Organism: Homo sapiens
Source: DisGeNET, all sources
Class: Disease or Syndrome

Score below 0.1, mostly text-mined (19):
SLC5A2 TLR2 B2M BSG CAT CD79A CCR5 DPP4 HSPD1 ITGAX MBL2 TLR3 TLR4 TNF MBL3P HSPA14 CIMAP1A LOC102723407 LOC102724971

Disease: Reproductive tract infection
UMLS: C2314882
